# Kinome_3299

Organism: Homo sapiens
Source: DSigDB
Evidence: kinase inhibitor profiling, Roche panel

Targets (3):
- RET (ret proto-oncogene): Ki 3.16228 nM
- NTRK3 (neurotrophic receptor tyrosine kinase 3): Ki 12.5893 nM
- NTRK2 (neurotrophic receptor tyrosine kinase 2): Ki 10.0 nM
